Organism: Homo sapiens
Source: Harmonizome dataset TISSUES Text-mining Tissue Protein Expression Evidence Scores
Set type: tissue
Association: protein-tissue associations from automated text-mining of biomedical literature
Measurement: association by text-mining

Genes (26):
ATP6V0C, FOS, TMEM245, AICDA, ACD, SLC3A1, TECTA, PPP1R1B, TACR2, GRM2, PDYN, PNOC, TH, GABBR1, GRM1, GRM5, CA4, GRIA1, PENK, EIF2AK3, TACR1, OPRM1, DRD2, HTR1A, CNR1,
ADA

Gene list: agranular insular cortex
The insular cortex has regions of variable cell structure or cytoarchitecture, changing from granular in the posterior portion to agranular in the anterior portion. (BRENDA Tissue and Enzyme Source Ontology, BTO_0004342)
